Set: PMC9550700-10142 2022 864 MOESM3 ESM.xlsx-STRING PPI Stats Down--Unnamed 1
Species: Homo sapiens
Database: Enrichr library Rummagene signatures
Study: PMC9550700
Set type: gene sets mined from supplementary tables of open-access papers
Resource: https://rummagene.com/

Labelled down (37):
ACTA1, ACTN2, ATP1A2, ATP2B2, BMPR1A, BMPR1B, BRK1, CAV3, CYFIP1, CYFIP2, DUSP26, EPHA7, EPM2A, FOXP2, HAND2, KCNIP4, KCNQ3, KCNQ5, LDB3, LMOD1, LRMDA, MYH11, MYL9, MYOM1, NCKAP1,
NCKAP1L, NOG, PRKG1, RBM24, RTN4RL1, RYR3, SLC2A4, SLIT1, SYNM, TMPRSS15, TPM2, WASF1
